Organism: Homo sapiens
Source: Harmonizome dataset NURSA Protein Complexes
Set type: protein complex
Association: protein-protein complex associations by identification of protein in complex recovered using IP-MS
Measurement: protein complex by immuno-precipitation followed by mass spectrometry

Genes (113):
ACTC1, ACTL6A, ADAMTS14, AHNAK, B3GLCT, BEST3, BORCS6, C8A, CCAR2, CCT2, CCT6B, CFAP210, CNOT1, CNOT9, COPZ1, DCD, DDB1, DDIT4, DDX17, DDX39A, DDX41, DDX5, DDX52, DNMT1, DSP,
DVL1, EEF1A2, EIF4ENIF1, ELOC, EXOSC10, EXOSC6, FLNA, FUBP1, GAPVD1, GATAD2A, GTF2I, HCFC1, HDAC1, HDLBP, HECTD3, HHIPL1, HNRNPF, HNRNPH2, HNRNPM, HSPA1B, HSPA2, HSPA5, HSPA6, HSPA8, HSPB1,
HSPD1, JUP, KHDRBS1, KIF23, KIF2C, LGALS3, LIMS2, LMNA, MAGEB6, MATR3, MIOS, MKI67, MSH2, NAT10, NDRG1, NONO, NPM1, NUMA1, PABIR1, PARP1, PCBP1, PCBP2, PDCD10, POLDIP3, PPP4R3A,
PRDX1, PRPF19, PTBP1, RACGAP1, RFC5, RIF1, RPL10A, RPL11, RPL18, RPL8, RPLP0, RPRD2, RPS27A, RUVBL1, RUVBL2, SCAF8, SEPSECS, SFPQ, SNRPD3, TARDBP, TFG, TOP2A, TOP2B, TRIP13, TUBA1B,
TUBA1C, TUBA3E, TUBA4A, TUBB, TUBB2A, TUBB3, TUBB4B, TUBB6, TUBB7P, UHRF1, VIM, WAPL, XXYLT1

Gene set: BL961 (DNMT1)
